Signature: Leukemia_Flotho06_85genes
Species: Homo sapiens
Database: GeneSigDB
Description: Table 1. Genes significantly associated with MRD on day 46
Tissue: Leukemia
Study organism: Human
Platform: affy_U133A
Source paper: PMID 16627760, Table11

Genes (84):
RPL7, FAU, DDX60, OLFML2A, FBN2, AKAP13, STAM, RPL22, KLHL11, MXRA7, MRPL28, SYPL1, SLC38A2, ZSCAN12, RPS5, CASP8AP2, RPLP0, ALX4, INSM1, ZNF135, RNF139, RPS9, EIF3L, PDLIM2, ANKRD40,
POLD1, ESPL1, CTDSPL, EMP1, EHMT2, RPS16, RPL5, FXYD5, TCL6, IL12RB1, CLEC2B, CDC42EP3, ITGA6, RAB1A, RPL13A, RAB14, SNN, EEF2, TMED2, CA12, PALMD, LMNB1, TBC1D15, DHX58, TMEM131L,
RPL27, NDRG1, TNFSF13, RSL24D1, RPS6, TRIM21, EIF4B, MACO1, KLF10, CD8B, VAMP3, TOMM20, ZCCHC24, RPL6, CD69, CD34, IGHV3-7, TPT1, ASF1B, RPS19, BAIAP2, RPL37A, EIF3D, RPS20, MRGBP,
RP11-864I4.1, SNORD58A, RPS28, AC026740.1, TTLL4, TMEM87A, RPL13, CNR1, JAKMIP2
